# Ibritumomab

Organism: Homo sapiens
Source: Harmonizome dataset DrugBank Drug Targets
Set type: drug
Association: protein-drug associations by manual literature curation
Measurement: association by literature curation

Genes (12):
C1R FCGR2A MS4A1 FCGR2B C1S FCGR3A C1QA C1QB FCGR3B FCGR1A FCGR2C C1QC

Link: http://www.drugbank.ca/drugs/DB00078
